# muller

Organism: Homo sapiens
Source: Harmonizome dataset GeneRIF Biological Term Annotations
Set type: biological term
Association: gene-biological term associations from literature-supported statements describing functions of genes
Measurement: association by literature curation

Genes (23):
CNTF, HIF1A, VEGFA, GAPDH, CRB2, MMP14, CRB1, TGFB2, IL6ST, SMARCD3, CD44, NDP, EGFR, ABCA4, BEST1, LRP1, ZBED4, SIAH1, C5AR1, ANGPTL4, AQP4, DMD, RAB11A
